# LYRM2

Organism: Homo sapiens
Source: miEAA, NPInter precursor

microRNAs (4):
- hsa-mir-107
- hsa-mir-148b
- hsa-mir-148a
- hsa-mir-30c-1
